down syndrome
Homo sapiens, Harmonizome dataset GAD Gene-Disease Associations

A chromosomal disease that is characterized by flat-looking facial features and weak muscle tone (hypotonia) in infancy and is caused by trisomy of all or a critical portion of chromosome 21 and is associated with intellectual disability. (Human Disease Ontology, DOID_14250)

Set type: disease
Association: gene-disease associations curated from genetic association studies
Measurement: genetic association by data aggregation from genome-wide association and other genetic association studies

Genes (14):
- MTHFD1 (methylenetetrahydrofolate dehydrogenase, cyclohydrolase and formyltetrahydrofolate synthetase 1)
- APOE (apolipoprotein E)
- MTRR (5-methyltetrahydrofolate-homocysteine methyltransferase reductase)
- TNF (tumor necrosis factor)
- TYMS (thymidylate synthetase)
- MTHFR (methylenetetrahydrofolate reductase)
- TCN2 (transcobalamin 2)
- RFC1 (replication factor C subunit 1)
- MTR (5-methyltetrahydrofolate-homocysteine methyltransferase)
- CBS (cystathionine beta-synthase)
- PSEN1 (presenilin 1)
- PRNP (prion protein (Kanno blood group))
- SLC19A1 (solute carrier family 19 member 1)
- TCN1 (transcobalamin 1)
